Phenotype: decreased circulating LDL cholesterol level
Species: Rattus norvegicus
Database: Rat Genome Database, Mammalian Phenotype annotations
Description: reduced amount in the blood of the lipoprotein:cholesterol complex that transports cholesterol out of the arteries and around the body, for use by various tissues in normal bodily functions
Identifier: MP:0000183
Synonyms: low circulating LDL cholesterol level; reduced circulating LDL cholesterol level
Parent terms: is a abnormal circulating LDL cholesterol level; is a decreased circulating cholesterol level

Genes whose perturbation gives this phenotype (1):
- Gja8 (gap junction protein, alpha 8): PMID:27871290
